GAD Gene-Disease Associations
Organism: Homo sapiens
Source: Harmonizome
Gene-disease associations curated from genetic association studies

progression to aids: VDR
  disease cluster belonging to disease group infection (Genetic Association Database)
epilepsy, generalized; epilepsy, reflex: TRPC4
  disease cluster belonging to disease group neurological (Genetic Association Database)
depressed suicide: MAOA
  disease cluster belonging to disease group psych (Genetic Association Database)
personality disorders; eating disorders: SLC6A4
  disease cluster belonging to disease group psych (Genetic Association Database)
depressive disorder, major; bipolar disorder; affective psychoses: SLC6A4, TPH1
  disease cluster belonging to disease group psych (Genetic Association Database)
rapid progression of neuroblastomas: MYCN
  disease cluster belonging to disease group other (Genetic Association Database)
genetic diseases, inborn; syndrome; tetralogy of fallot: APOE
  disease cluster belonging to disease group developmental (Genetic Association Database)
hemochromatosis; porphyria cutanea tarda: HFE
  disease cluster belonging to disease group hematological (Genetic Association Database)
hypertriglyceridemia; hypopituitarism; metabolic syndrome x: CETP
  disease cluster belonging to disease group metabolic (Genetic Association Database)
cardiovascular disease; hemodialysis: NOS3
  disease cluster belonging to disease group cardiovascular (Genetic Association Database)
keratosis; skin diseases: TP53
  disease cluster belonging to disease group unknown (Genetic Association Database)
asthma and atopy: CHRM3
  disease cluster belonging to disease group immune (Genetic Association Database)
fibrosis; hepatitis c, chronic: TGFB1, TNF
  disease cluster belonging to disease group unknown (Genetic Association Database)
cirrhosis; hepatocellular carcinoma: HFE, TFRC
  disease cluster belonging to disease group unknown (Genetic Association Database)
styrene toxicity: CYP2B6, CYP2E1, EPHX1, GSTM1, GSTP1, GSTT1
  disease cluster belonging to disease group other (Genetic Association Database)
carbon monoxide poisoning: APOE
  disease cluster belonging to disease group unknown (Genetic Association Database)
hip fractures; osteoarthritis, hip: ESR1
  disease cluster belonging to disease group unknown (Genetic Association Database)
lactose intolerance: LCT, MCM6
  OMIM mapping confirmed by DO. [SN]. (Human Disease Ontology, DOID_10604)
adhesions; peritoneal diseases; tissue adhesions: IL1RN
  disease cluster belonging to disease group unknown (Genetic Association Database)
cadmium poisoning: ESR1
gastrointestinal diseases;: CYP2C9
medical history histopathology and environmental exposures: TP53
  disease cluster belonging to disease group cancer (Genetic Association Database)
subcortical infarcts and leukoencephalopathy (cadasil)]: NOTCH3
  disease cluster belonging to disease group cardiovascular (Genetic Association Database)
infertility, tubal factor: HLA-DQA1, HLA-DQB1, IL10
  disease cluster belonging to disease group reproduction (Genetic Association Database)
angioedema; drug hypersensitivity; urticaria: TGFB1
  disease cluster belonging to disease group unknown (Genetic Association Database)
substance abuse: COMT, DRD4, DRD5, OPRM1, SLC6A4
  A substance-related disorder that involves a maladaptive pattern of substance use leading to significant impairment in functioning. (Human Disease Ontology, DOID_302)
chromosomal instability; cystadenocarcinoma, serous; ovarian neoplasms: CDKN2A, CDKN2B, CSMD1, DOCK4, RB1
  disease cluster belonging to disease group cancer (Genetic Association Database)
temporomandibular joint disorders: ADRB2, ESR1, TPH1
infection; leg dermatoses; nail diseases; psoriasis; scalp dermatoses; wounds and injuries: HLA-C
  disease cluster belonging to disease group infection (Genetic Association Database)
mental illness: APOE, CACNA1C
  disease cluster belonging to disease group aging (Genetic Association Database)
